# rhabdoid tumor predisposition syndrome 2

Organism: Caenorhabditis elegans
Source: Alliance of Genome Resources disease annotations
Evidence codes: IEA electronic annotation

A rhabdoid tumor predisposition syndrome that has material basis in heterozygous germline mutation in the SMARCA4 gene on chromosome 19p13.

Associated genes (1):
- swsn-4 (SWI/SNF chromatin remodeling complex core catalytic subunit swsn-4): implicated via orthology, IEA based on SMARCA4 (Hsa)

Identifier: DOID:0060997
Synonyms: RTPS2
Parent terms: is a rhabdoid tumor predisposition syndrome
